Organism: Homo sapiens
Source: GeneSigDB
Tissue: Kidney
Study organism: Human
Platform: affy_U133Plus2
Source paper: PMID 15994935, Table3b1

Genes (46):
ANK2, RNASEH2A, FEZ1, NPM1, SLC39A14, SHMT2, ERCC1, ARAP3, ASF1B, TK1, SMC4, UBE2C, RIOX2, NUSAP1, CENPF, TOP2A, RAPGEF4, SLC16A1, PRC1, CHMP7, CENPU, MICALL1, DLGAP5, CCNB2, DIPK1A,
RP11-551L14.1, DGAT1, SGO2, UHRF1, RRM2, STAMBPL1, PCGF1, NUP210, PIMREG, MTHFD2, TTK, TPX2, CDKN3, AURKA, PTTG1, BARD1, WDR76, GJC1, CDC45, CHAF1A, SLC7A1

Signature: Kidney_Yang05_50genes_UpExpressedClass2
Table 3b. Top 100 differentially expressed genes in class 1 and 2 PRCC (Genes upexpressed in class 2 PRCC) *D(i ) is a modified t statistic calculated by SAM.
cFold change is shown in terms of a relationship between the tumor with higher expression and the tumor with lower expression.
